Organism: Homo sapiens
Source: Harmonizome dataset DisGeNET Gene-Disease Associations
Set type: disease
Association: gene-disease associations curated from genetic association studies
Measurement: genetic association by data aggregation from genome-wide association and other genetic association studies

Genes (55):
- ACP1 (acid phosphatase 1)
- ACTB (actin beta)
- ALB (albumin)
- ALCAM (activated leukocyte cell adhesion molecule)
- APC (APC regulator of Wnt signaling pathway)
- AR (androgen receptor)
- ATM (ATM serine/threonine kinase)
- BRAF (B-Raf proto-oncogene, serine/threonine kinase)
- CA9 (carbonic anhydrase 9)
- CCL2 (C-C motif chemokine ligand 2)
- CD274 (CD274 molecule)
- CD276 (CD276 molecule)
- CKAP4 (cytoskeleton associated protein 4)
- CLDN1 (claudin 1)
- CLDN7 (claudin 7)
- CTNNB1 (catenin beta 1)
- CXCL12 (C-X-C motif chemokine ligand 12)
- CXCL8 (C-X-C motif chemokine ligand 8)
- CXCR4 (C-X-C motif chemokine receptor 4)
- EPCAM (epithelial cell adhesion molecule)
- ESR1 (estrogen receptor 1)
- FSCN1 (fascin actin-bundling protein 1)
- GDE1 (glycerophosphodiester phosphodiesterase 1)
- GH1 (growth hormone 1)
- GHR (growth hormone receptor)
- HIF1A (hypoxia inducible factor 1 subunit alpha)
- HSD11B1 (hydroxysteroid 11-beta dehydrogenase 1)
- IDH1 (isocitrate dehydrogenase (NADP(+)) 1)
- IGF1R (insulin like growth factor 1 receptor)
- IGF2 (insulin like growth factor 2)
- IL6 (interleukin 6)
- KDR (kinase insert domain receptor)
- LGALS1 (galectin 1)
- LYPD4 (LY6/PLAUR domain containing 4)
- MAP2K7 (mitogen-activated protein kinase kinase 7)
- MC4R (melanocortin 4 receptor)
- PGR (progesterone receptor)
- POMC (proopiomelanocortin)
- POSTN (periostin)
- POTEF (POTE ankyrin domain family member F)
- POU1F1 (POU class 1 homeobox 1)
- PROP1 (PROP paired-like homeobox 1)
- PTCH1 (patched 1)
- RPE65 (retinoid isomerohydrolase RPE65)
- SHH (sonic hedgehog signaling molecule)
- SMO (smoothened, frizzled class receptor)
- SOCS1 (suppressor of cytokine signaling 1)
- SOX9 (SRY-box transcription factor 9)
- SRY (sex determining region Y)
- TNF (tumor necrosis factor)
- TOP2A (DNA topoisomerase II alpha)
- TP63 (tumor protein p63)
- UVRAG (UV radiation resistance associated)
- VEGFA (vascular endothelial growth factor A)
- VTN (vitronectin)

Gene list: Craniopharyngioma
Link: https://www.disgenet.org/browser/0/1/0/C0010276
